Organism: Candida albicans SC5314
Source: Gene Ontology annotations
Aspect: molecular function
Evidence codes: IBA biological aspect of ancestor; IEA electronic annotation

Genes annotated directly (2):
- NTG1 (bifunctional N-glycosylase/AP lyase): enables, IEA
- OGG1 (8-oxoguanine glycosylase): enables, IBA

GO term: 8-oxo-7,8-dihydroguanine DNA N-glycosylase activity
Catalysis of the removal of 8-oxo-7,8-dihydroguanine bases by cleaving the N-C1' glycosidic bond between the oxidized purine and the deoxyribose sugar.
Identifier: GO:0034039
Synonyms: 8-oxoG DNA N-glycosylase activity
Parent terms: is a oxidized purine nucleobase lesion DNA N-glycosylase activity
